Organism: Homo sapiens
Source: Harmonizome dataset GeneRIF Biological Term Annotations
Set type: biological term
Association: gene-biological term associations from literature-supported statements describing functions of genes
Measurement: association by literature curation

Genes (54):
IFNG BDKRB2 MIR155 PI3 CASP8 NQO1 CASP3 MUC1 NFKB1 TLR4 BPIFA1 DPP4 PLAU DEFA1 CRK DUOX1 MVP DEFB4A STAT3 CXCL8 PPIA MUC7 FCGR2A TLR2 HIF1A
DEFB1 LYN NOX1 EZR ELANE CFTR XIAP IL1A TP53 MSN SFTPD LRP1B VEGFA IL10 PTX3 ABCB1 EGFR RDX ERBB2 SOD1 ABCC1 LTF JUN IL1B BDKRB1
RHEB MBL2 CAMP SFTPA1

Gene list: pseudomonas
